Organism: Xenopus tropicalis
Source: Alliance of Genome Resources disease annotations
Evidence codes: IEA electronic annotation

Associated genes (1):
- kras (KRAS proto-oncogene, GTPase): implicated via orthology, IEA based on KRAS (Hsa)

Disease: oculoectodermal syndrome
An ectodermal dysplasia characterized by epibulbar dermoids and aplasia cutis congenita that has material basis in somatic mosaic mutation in the KRAS gene on chromosome 12p12.1.
Identifier: DOID:0111705
Synonyms: aplasia cutis congenita-epibulbar dermoids syndrome; Aplasia Cutis Congenita with Epibulbar Dermoids; oculoectodermal syndrome, somatic; OES; Toriello-Lacassie-Droste syndrome
Parent terms: is a ectodermal dysplasia; is a dermoid cyst
